intermediate-density lipoprotein particle remodeling (GO:0034373)
Homo sapiens, miEAA, GO Annotations indirect mature

microRNAs (71):
hsa-miR-1-3p, hsa-miR-1247-3p, hsa-miR-1248, hsa-miR-148b-3p, hsa-miR-1827, hsa-miR-1910-3p, hsa-miR-1915-3p, hsa-miR-204-5p, hsa-miR-211-5p, hsa-miR-214-5p, hsa-miR-219a-5p, hsa-miR-219b-3p, hsa-miR-2355-3p, hsa-miR-302f, hsa-miR-3123, hsa-miR-3176, hsa-miR-3190-5p, hsa-miR-3612, hsa-miR-3664-3p, hsa-miR-3909, hsa-miR-3919, hsa-miR-3922-3p, hsa-miR-3929, hsa-miR-4287, hsa-miR-4433a-3p,
hsa-miR-4455, hsa-miR-4478, hsa-miR-4635, hsa-miR-4649-3p, hsa-miR-4685-3p, hsa-miR-4695-5p, hsa-miR-4699-5p, hsa-miR-4704-3p, hsa-miR-4709-3p, hsa-miR-4722-5p, hsa-miR-4755-5p, hsa-miR-4768-3p, hsa-miR-4780, hsa-miR-4782-3p, hsa-miR-485-5p, hsa-miR-5000-5p, hsa-miR-5006-3p, hsa-miR-5088-3p, hsa-miR-510-5p, hsa-miR-512-5p, hsa-miR-5589-3p, hsa-miR-5690, hsa-miR-5692a, hsa-miR-623, hsa-miR-650,
hsa-miR-6511a-5p, hsa-miR-6514-3p, hsa-miR-665, hsa-miR-6729-3p, hsa-miR-6734-3p, hsa-miR-6749-3p, hsa-miR-676-3p, hsa-miR-6764-5p, hsa-miR-6766-3p, hsa-miR-6780b-3p, hsa-miR-6808-5p, hsa-miR-6811-3p, hsa-miR-6852-3p, hsa-miR-6884-5p, hsa-miR-6893-5p, hsa-miR-7113-5p, hsa-miR-7160-5p, hsa-miR-7977, hsa-miR-874-5p, hsa-miR-891a-3p, hsa-miR-940
